# autolysosome

Organism: Homo sapiens
Source: miEAA, miRPathDB GO Cellular component mature

microRNAs (2):
- hsa-miR-3978
- hsa-miR-5579-5p
